# ORC2 (origin recognition complex subunit 2) (part 2 of 4)

Organism: Homo sapiens
Source: GTRD 20.06
Method: at least one ChIP-seq meta-cluster of the factor in the promoter, -1000 to +100 bp from the transcription start site

Bound genes, continued:
MBIP, SLC25A14, INTS3, ZNF280C, ENSG00000279430, RN7SL2, LTBP4, TMEM140, TMEM100, TARS3, PSMB9, KCNQ1OT1, SLC12A2-DT, AKAP1, SERTAD2, TRMT10B, ENSG00000272277, AC137630.3, GOLGA8B, HBP1, ZC3H8, PDS5A, AC103724.3, CCR5AS, PRG2,
MTSS1, UBA2, C5orf34, PTCD2, ZNF565, MAD2L1BP, TBC1D8B, TYK2, EIF3J, POLI, ENSG00000269388, AL139288.1, MSH6, AC231533.1, ZNF417, ENSG00000237643, UCHL5, RNF103, HDIP1, RITA1, RSAD2, SGO1, RPL7P25, CFLAR, CDC42,
ATP6V1FP1, TMEM51-AS1, SBDSP1, SLC10A4, GPN3, DDX19A-DT, NPHS1, AF213884.3, UPF3A, ENSG00000229291, FBXO15, PKD1L2, MAN1B1, NSUN2, PITHD1, ENSG00000272438, ANKRD62P1, ENSG00000280139, ENSG00000256950, LINC01169, ZNF697, MERTK, DNAJC11, KCP, AC090409.1,
ENSG00000282827, VPS28, SZRD1, LRRC37A3, RPS27, NPAS1, CYP51A1-AS1, ENSG00000277922, UBE2R2, HDAC4-AS1, SAMD4B, JMJD7, ACCS, TTC4, ENSG00000283117, MIR223HG, COX16, ENSG00000273189, PPFIA4, PCLAF, UBE2Z, ESAM-AS1, FAH, PCAT7, TAF2,
ROR2, COQ8A, ABCF2, SMU1, GATAD2A, IKBKB, EPS8, TIGD1, MCIDAS, TLCD1, MCL1, MED28, SNHG21, ENSG00000225506, ENSG00000232104, AL358781.1, ENSG00000252408, MORN1, AC069213.1, ZNRD2, CEBPZOS, AC103591.3, NEK8, BRF1, FAM114A2,
ZNF391, EIF3G, ABCG2, TFR2, TTC23L, SORD, ENSG00000237004, ENSG00000280265, SSR1, SS18, UNK, TTC23L-AS1, WDR62, ZNF70, NUDCD1, ING2, UROD, AP001363.2, DNAJC1, ZC3H13, BAP1, BCDIN3D, BRPF3, MAP3K11, MRPL22,
GPR176, PHAF1, ANKRD40, PET100, SCML2, ENSG00000253483, TMPO, LRRC20, NSL1, AC000035.1, RDH14, OS9, PTPRF, C1orf116, AP1S1, WDR41, MCTS2, HDAC5, PPP1R12C, SMIM7, Telomerase-vert, NACC1, ASH2L, TRIM35, BTG1,
LINC01970, TPTEP1, ENSG00000228274, SLC2A8, STAMBP, AC011731.1, TMEM107, HGD, CDC42EP4, RBM27, EAPP, TM9SF2, AL138966.2, KIAA1328, ATP6V1D, TMEM51, RAB31, ZNF37A, CCDC137, DENND1C, ITGAX, ALOX5, ATM, ENSG00000233825, PSME3IP1,
PACRGL, TMOD3, KDELR2, CAB39, CNIH3, FZD9, ZNF747-DT, ESR2, LGALS12, MED14, AXDND1, HSF2BP, DCTN1, EHBP1L1, ACVR1B, EMG1, CMTM6, SREK1IP1, RIF1, PRKD3, ARL14EPL, ARGLU1, HSP90AA1, ZNF146, SFI1,
SLC2A4, METTL25B, ITGAE, HGSNAT, CORO1A, AC126175.2, MOB1A, RIC1, CCNC, DOLPP1, ENSG00000258957, WASL, AC132872.2, CYP2R1, TOP1, KMT5C, KYAT3, TMEM147-AS1, NUDT2, ENSG00000269307, LOC100631243, LINC02709, GPRIN2, STX16, GTF2F2,
CCDC88A, ATG9A, AL512274.1, MAP4K3-DT, LOC124903852, ENSG00000242147, CDC20-DT, KCNN4, GDPD1, TDRKH-AS1, GRAP2, TAF11, RPL12, KLK8, RPL23A, SLC8A2, ZNF321P, ENSG00000271040, UXT-AS1, ENSG00000244295, RANBP3, LOC124904687, UQCC3, SORT1, LYST,
IDH3A, TSEN15, MAEA, ORMDL1, ABHD16A, ZNF12, ENSG00000249679, CRCP, CCDC124, SPTSSA, LAS1L, FOSB, PPP1R16B, SIGLEC6, LINC00898, CNEP1R1, LOC100996660, AP000347.2, MCM8-AS1, ENSG00000258186, ENSG00000272657, TBC1D23, PGM2, MAN2C1, FTX,
PHTF1, GOLGA2, SVIP, CPT2, PRPF39, SLC16A13, ENSG00000271616, OSBP2, TNPO1, ADGRF3, ATP2B1-AS1, RNU6-1309P, ST6GAL1, ENSG00000233236, ABCC12, AC096920.1, MRTFA, ENSG00000279409, AC092431.1, SUGT1, EGR2, DNAJC6, FLII, SETDB2, PEX1,
CDK11B, UQCC4, RNU4ATAC, MIA3, IRF2-DT, WDR24, TSC22D1, AK1, FGD2, RMDN3, HNRNPUL1, GLMN, ENSG00000260782, ZFAS1, MIR4736, CCDC8, MIR548AU, C1QTNF1-AS1, POLE2, MAST4, FNDC11, SLX4IP, TUBGCP5, NMNAT3, SLC25A5-AS1,
SLC4A1, DPH6-DT, ACIN1, DET1, USP11, RPL14, SLC35A3, PKP3, MESD, GSTP1, FOXO3, SDHAF1, RCCD1, TRPC1, LMO4, TIPE1, PHOSPHO2, ENSG00000224322, ACO1, JMJD4, SLC1A5, SLC39A3, DHFR2, RIOK2, TSPAN32,
ATRN, FAU, APOC1, PDLIM7, KDM2A, LOC105372430, AC084211.1, IFT54, CTNNA2, WDR27, CATSPERD, SLC9B1, ZCRB1, PPP1R21, MTMR14, TNK2, WASHC2A, ZNF839, SP7, RHEBL1, RMND5B, DCDC1, KIF18B, HILPDA-AS1, KLHL42,
PRDX4, ENSG00000278822, B4GALT5, FBXO17, HIPK3, TAF4B, EVI5, ZNF8-DT, LDB1, LOC124902453, MRPS14, RPL9, ENSG00000272662, RAB2B, H2BC5, PCMTD1, TEP1, PBX4, ENSG00000268744, CTNNAL1, GPR176-DT, POR, TGIF1, IPO9-AS1, EEF1A1,
SNTB2, NGRN, OXA1L, TAFA2, ARMC2, ENSG00000258072, UBN1, SACK1F, VPS26B, ACSL3, TMEM165, ZNF799, LENG8-AS1, TXNL4B, TM9SF4, NPTN, ZNF282, LIMK2, RNA5SP241, AC010761.5, ENSG00000215838, ELF2, LINC02288, PPP6R1, SHQ1,
NNMT, MFN1, UBR5, ENSG00000272677, EEF2, ENSG00000265888, ZNF213-AS1, PSMD5, TRIM5, ZNF224, ENSG00000132204, ARMH4, SETD9, TMPPE, TTPAL, ELL, MCMBP, FER1L6-AS1, ENSG00000273432, ADGRG1, BBS4, ENSG00000151327, FBXW5, MFGE8, LINC02569,
WDR37, PIAS4, UBE2F, AC091564.2, ZNF507, AC090826.2, SUOX, HSPA5, C5AR1, AL161937.1, ARL6IP6, LRRC27, CFAP299, NR6A1, SRP19, ENSG00000263917, AJUBA, RPL36A, AC010336.1, ENSG00000255198, NKTR, DDA1, FOXN2, TSNAXIP1, TNRC6C,
ENSG00000236153, TUT1, ABHD17B, ENSG00000250339, SAMMSON, SLC41A2, HEMGN, VDAC2, ZNF843, LINC01585, YDJC, ATP8B1-AS1, PSMD2, SELENOH, ENSG00000261029, PLAT, LINC02366, MR1, MAP1B, HIST1H3B, LYSMD3, PSMB8, ENSG00000279362, PRKAA1, SGMS1,
EIF4G2, ZC3HC1, VPS11, AC133919.1, TAF5, EIF4G3, AC008735.2, LOC93429, ENSG00000233877, ZNF136, CNIH1, SNAI3, CFAP99, MCM3AP, SURF4, RPL36AL, SHC4, GON4L, TTLL7, FIRRM, SRGAP2C, TKT, SMCO4, KCTD21-AS1, SCAF8,
ATP5PB, TXNL1, FAM24B, UQCC6, SKIC8, TLK1, BRCA1, MTREX, FILIP1L, EVL, IGLV2-33, ZNF384, RNU1-108P, EMC8, SMARCAD1-DT, TAL1, KHDRBS1, GFI1B, PDPR2P, ENSG00000256407, FCGRT, ENSG00000267699, AC120053.1, ZNF664, ITPRIP,
TNS1, ENSG00000257953, PRPF3, AJ003147.1, ZBED8L, AC006504.7, IL1R1, ENSG00000214439, ZCCHC4, ENSG00000164053, UBE2Q2P1, PDLIM5, KCTD15, ENSG00000260742, ARCN1, DNPEP, KCNC3, PPP1R12A, ADSS1, ENSG00000254929, ZNF800, DAD1, AKAP17A, CHD7, GPT2,
MITD1, ENSG00000279884, UTP25, B3GNT2, CLASP2, PPP2R5A, PDSS1, LCLAT1, PFKP, AC074050.2, ENSG00000230658, TMCC3, ENSG00000237298, NUP210L, ZSWIM1, AP005262.2, CDK5, ZSWIM8, TK1, POC1A, PPM1F, PALM3, C11orf68, TEF, ERVFRD-1,
ENSG00000234629, ATP6V1G2, SPATA20, PITRM1, MBLAC2, RPS19BP1, TTL, BCAM, TMEM258, FBXO42, TMX2-CTNND1, VAMP2, FANCI, GOSR2, NIFK-AS1, JARID2, KDM4A, NHEJ1, CKAP2, ENSG00000273331, BAMBI, NR2C2AP, JOSD2, HSF1, SLC25A25,
ENSG00000185168, MIR548AL, STK36, ENSG00000274760, SYT7, PRRT2, SLC26A10P, GALNT7, SLC26A2, ZSWIM9, MTMR4, ILK, ENSG00000258674, LOC127814295, SRP14-DT, CARHSP1, UFC1, RCHY1, XRRA1, AP3M2, ZNF397, AHI1, ACER2, SLC12A4, GSDME,
ENSG00000250299, SKP2, DUX4L18, KLHL7, ENSG00000261459, ENSG00000140650, ENSG00000236269, SDHB, PCID2, PWWP2A, MILR1, MLX, SESN3, SSR4, RAD54B, PHRF1, ENSG00000212127, FRA10AC1, GJD4, LRSAM1, LCDR, ENSG00000230910, CLGN, ENSG00000280351, DONSON,
CMTR1, E2F6, GSTO2, RGCC, AC243571.2, VASN, RPS6KA5, AL136141.1, ZNF24, RNFT1, NDUFB3, ENTPD6, GPR158, LINC01431, MKRN3, Y_RNA, TSC22D2, RN7SL525P, RSPH1, ALG9, STAM-DT, ZSCAN26, CGB7, ZNF236, HBD,
EIF4A3, SART1, TENT5C-DT, PIP5K1C, PCNA, SLC9A6, ENSG00000176752, CASP9, STXBP3, RPS6KA4, INCENP, ZNF438, SMG7, HECTD3, ZNF766, ENSG00000237945, GAPDHP16, ATXN2L, RWDD3-DT, RNU6-2, ESAM, DPP8, NCOA7, LIFR, MIR3661,
ELOVL2, LOC124902769, MED31, CASP8, HAPSTR1, NCBP3, AC087276.2, ANK3, NDUFS2, WIZ, LINC01547, ENSG00000244573, CKMT2-AS1, NDUFAF7, COX17, TPP2, ENSG00000263963, ZNF174, COQ3, HMCN1, SPRY2, AC078929.1, ZDHHC7, ABHD3, ENSG00000230710,
NBR1, RNU7-124P, TAPBP, NDUFA13, ZNF84-DT, TOMM20, BBS1, HERPUD2, CMC2, U2SURP-AS1, TMEM198, ORC4, ENSG00000158169, SPAG17, VPS33B, ACACA, DNAJB5-DT, RBM19, ZRANB2-DT, ENSG00000225046, S100A11, ISL2, ENSG00000281501, QTGAL, AC145285.3,
SAP18P3, NR4A2, TNS3, HSD52, ENSG00000273217, CHRNB1, RHOT2, PHC3, ENSG00000277524, RNF103-CHMP3, ENSG00000246982, PACSIN2, SRD5A3-AS1, ARID5A, ZNF155, SRSF3, AL359711.2, COPA, EIF4EBP3, ANKHD1-DT, KLF13, MIR4512, LYRM7, ENSG00000254762, LIMCH1,
AF111167.1, TRIAP1, RPS20P28, LRRC8B, DMAC2, ENSG00000226445, METTL18, AC026401.2, SMG9, PLXDC1, NANS, STK40, UTP18, BMPR2, MSRB2, ARL14EP, CLDND1, EPHX1, STX7, ENSG00000240063, KLHL20, FAM241A, ENSG00000258038, IGF2BP1, LOC105369167,
C22orf46P, ARFGEF1, AC074032.1, AP2A1, ENSG00000249345, TARDBP, CNIH4, ZNF106, SERPINB6, AC013726.1, HTT-AS, ENSG00000274934, TUT7, SAP30, SRRM2-AS1, AC012557.1, PI16, LYPD4, CXXC1P1, ZNF414, IP6K2, ENSG00000228782, KBTBD7, ENSG00000255508, MIR5708,
AC091212.1, RPS15AP29, FARP2, IER3, CRABP2, RCE1, ENSG00000259753, SIGLEC17P, MAP3K12, EFCAB11, ENSG00000250600, PARAIL, COIL, LOC101927143, LUC7L3, PARP16, CDC40, CPLANE2, COMMD6, WT1-AS, DUS4L, HNRNPLL, NEK2-DT, NME7, HADHB,
ENSG00000204685, RASA1, RANBP6, TSPYL1, RPAP2, TAF15, PARP11, RPL4, SOCS5, BORA, ELOVL2-AS1, AL138767.1, LOC124901405, SPTLC2, COPS3, RDH10-AS1, TMEM41B, FAM217B, TDRD7, B9D2, QKI, TERC, RUSF1-DT, PRIM1, TRIM37,
PLK1, ESCO1, CIDECP1, AKR7A2, APLNR, AL358790.1, DRC4, TUBGCP4, TADA2B, RELL2, CAPRIN1, PABPC4, PAGR1, CTSF, DRAP1, CLIC4, ZFP30, JMJD1C, BLM, AQP6, KIAA0232, GPAA1, SELENOF, KRABD3, MRGBP,
OMA1, ZNF493, SLC66A1, CSGALNACT2-DT, ATG4C, IL6ST-DT, PSMF1, C1GALT1, HS3ST3A1, LINC02831, MRPL9, PSMD7, NEK9, DNAJB4, TMEM167B-DT, PLAUR, MYSM1, YY1AP1, RPS13, AFG3L2, TTC41P, AL033528.2, EBF1, AL355297.2, OSR2,
MKNK1, AL499627.1, PCCB, UBE2D2, SMG7-AS1, ENSG00000231747, TLE6, UTP20, GSDMD, SNU13, RMND1, AFG3L1P, TRAIP, RTRAF, ENSG00000235151, SGK2, MPLKIP, NEDD1, TNIK, AL450468.2, CLIP1, ABCC5, MASCRNA, ENSG00000216378, TNKS,
PIP4P2, KIAA2013, DTD1, SAMD10, FLJ38576, EGLN1, PANX1, TTC39B, ENSG00000262879, API5, GSKIP, C19orf53, SLC25A42, C11orf58, EOLA2, AC015849.2, FGF22, AF127936.1, AC068724.1, RUVBL1-AS1, EIF2B5, AC084871.1, MINDY3, RER1, CHD8,
GPSM3, MAP4, SLC49A4, SF1, TDRG1, TERF2, PAN2, RABGGTB, EXOC7, DDR2, CDK2AP2, MAPKAP1, ENSG00000198106, DSCR9, AC107294.1, ZNF638, NONO, RN7SL443P, PUF60, PBX1, HSF2, FTSJ1, ALKAL2, CLTCL1, SETD2,
TRIM6-TRIM34, AC005381.1, KRT18, EHD4, IL34, PRELID1, MPDU1-AS1, RDH11, TMEM18, CPEB2-DT, NDUFB7, ACBD4, NRDC, LOC101929408, RPL35A, SEPTIN2, RAB7A, FXR1, ENSG00000276089, AIMP1, RXYLT1, ZDHHC1, TIMM10, GPANK1, BTBD2,
RN7SL371P, SKP1, VAT1, ZNF432, H3C10, PNMA1, NPHP4, MEPCE, RDUR, HTRA2, ROCK1, MRPL51, RBM5, DRC3, TMEM177, RARS1, KLF1, ENSG00000257345, H2AX, ADPRS, UQCRFS1-DT, LINC02577, NEIL2, TFIP11-DT, DHH-AS1,
ZNF576, ENSG00000243193, AKAP3, NFIA, PANK1, ADAMTS3, PFKFB3, CCDC85A, ENSG00000232608, ENSG00000176700, ZNF221, ENSG00000259316, RAE1, CCDC28A, FUZ, NUP107, ENSG00000236677, CENPL, CFAP298-TCP10L, AC015871.4, RHBDD3, ALG6, LARP7, FAM227B, SNAP29,
EXPH5, AL357033.3, PCYOX1L, NSUN3, ENSG00000232897, TAMALIN, FAM117A, ZNF879, ZNF614, GPRC5D-AS1, TIPIN, AQP8, IBA57-DT, AC024575.1, LINC01270, COX7A2L, CNPPD1, WSB2, INKA2-AS1, DAP3, HNRNPC, GORASP2, GTPBP2, HES4, FAM120A,
EIF3H, ENDOV, TBL1X, SRPK3, SKA3, COX15, AC242426.3, SAMM50, RAMAC, ZFAND5, RUNDC1, MYLK, ADPRM, ENSG00000235494, HIF1A, ENSG00000270876, ENSG00000277444, GMNN, AC104187.1, KRR1, CFAP20, EPN1, TYW5, LINC02391, APTR,
KLHDC8A, MYOM1, ZNF30, RABGEF1, EIF3K, WDR5, HISLA, AUP1, LINC00853, HACE1, NOC2L, NUDT19P5, AC008280.3, CYP4V2, ENSG00000227706, AL035427.1, CCT2, DDIAS, SETX, SYT5, SF3B2, ENSG00000235944, LINC01623, ANTXR2, NT5DC2,
ZKSCAN8, LOC124904795, ARID1B, SMAD4, VAMP1, TPRA1, LINC01629, FZD4, DHX29, GTF2H1, SPTBN2, H2BC4, CCNT1, ZNF215, PIKFYVE, IGLVIV-65, ERCC2, AL135905.1, FBXO4, SPA17, CDC37L1-DT, TRIP11, AC092807.3, PPIP5K2, MAP2K7,
MON1A, RPP21, GOLGA7, NPC1, ENSG00000163156, TNFRSF19, ADIPOR1, PRKRA, AC008686.1, ENSG00000257921, ATAD5, AC067930.1, A1BG, CLU, CISH, RN7SKP123, FAM86HP, SCAND3, BAIAP2L1, PRRG2, LOC101927702, PPP4R3A, RNU6-883P, ENSG00000272869, RNF166,
DCAF10, POGZ, FKBP3, UBXN7, CWC27, ITPR1-DT, EFCAB12, PRRC2C, XPNPEP1, AL021878.2, ENSG00000004866, SLC30A6, CDH1, ENSG00000259171, PVT1, NDUFB9, CMPK2, BUD13, CLASP1, ZBTB44, AK4, BRF2, ENSG00000176124, ABCB7, GALE,
TFEB, NUDT6, PNRC2, SLC38A12, ENSG00000201066, MECOM, CRELD1, TMEM268, ZNF280D, ZNF185, OLFM2, CHURC1-FNTB, TMF1, C3orf38, SRSF4, AL358613.2, KANK2, IFT70B, ATP6V1F, ENSG00000278962, WASHC2C, LOC101927253, ENSG00000261717, GARS1, THPO,
COPS7B, AP1M1, ST7L, HADHA, AL353801.3, SERTAD3, FAM174A, CCND2, MRPL15, AGRN, MANBA, ENSG00000268790, MIR3199-2, AL645941.1, EEF1G, MIR4435-1, SCO1, ENSG00000245750, NOP53, PPP6R2, ZNF25, TMEM123, ICAM3, BBS7-DT, BTBD19,
REL, MBNL1, AKAP9, VIRMA, ZNF654, GPR19, C1orf216, ZNF165, ZYG11A, CALU, PIP4P1, PSMC3IP, AL136131.2, JSRP1, HPS6, FAM124B, GPBP1, INTS6, RNF139-DT, TACR1, ITGA2B, FDPS, USP25, S100Z, ORC3,
ZFP36L1, TMEM120A, ACBD5, P4HB, LATS2, MPDZ, STX4, ACSL6, ENSG00000273179, CDHR1, SERP1, PTPN18, DSN1, ELK4, TMX2, MYCBP2, CAV1, AC080013.5, TRUB1, PDZK1, RAD54L, MRPS22, TMEM273, FBXO11, AC006213.2,
RSPH1-DT, TTLL9, ENSG00000265257, CSTF2, MRPL20-AS1, ENSG00000211674, ROCK2, DDX5, HACL2, AC245140.2, ZBTB14, RNF169, CBX1, ZNF100, NCBP1, ANKMY1, ERMN, ALDH1A2, KLHL36, PDXP, RBBP4, TMEM161B, LOC100505942, SRA1, AGAP3,
LOC100130612, OGFOD2, ZNF408, STAG1, MIR3678, PRUNE1, ENSG00000271361, RAB36, MORC3, POU3F2, GM2A, AC073283.2, ABCB8, AC022706.1, ARID4A, PLCH1, LINC01398, HNRNPDL, PIK3R1, RNA5SP240, HAUS6, TMEM269, ADGRE2, CNOT6, RAB4B,
ENSG00000260608, LINC02749, ENSG00000245904, KIF27, USP37, APEX2, HPS1, AC012313.7, WDR18, PPIL3, MRPL10, AC002310.2, NOC4L, TCHP, TRIT1, ZNF559, MRPS11, DOCK11, ENSG00000280571, GNG10, KRAS, MBTD1, FEM1C, MICB, SLC10A3,
DEPP1, ZNHIT6, DYRK4, AP001432.1, NFYB, CXCL2, SLC25A51, VPS13D, LAMTOR3, TMEM164, PHKG2, RMP64, IL15RA, ENSG00000205622, SPC25, METAP2, MGAT1, EGR3, CLK4, LIMS1, AP3B1, CDS1, AGTRAP, ENSG00000249898, AFF4-DT,
ATG14, EFHB, RARA, ZNF692-DT, VSIG10, ENDOG, PRPF40B, ADORA2B, ANK1, RBM3, CENPU, CORO1B, ACOT8, ENSG00000223799, RNU6-92P, KAT6A, SAT2, MIR3613, HSF4, TSKU, RAD18, CARD19, AC245452.5, SCRIB, SLC39A8,
EFHC1, TMEM217, ARF5, TSSK3, ZNF331, AP001412.1, ZNF37BP, ARHGAP45, AL020996.1, DENND3, PLAGL2, GPAM, MAD1L1, STPG1, ZNF587B, CXCL8, E2F7, TRIM69, ENSG00000270578, RSPRY1, MIR4519, TFB2M, PROS1, UBR3, ADSS2,
CIAO1, DLST, ZNF232-AS1, TMX3, ENSG00000232725, ENSG00000228283, ZSWIM6, ENSG00000256594, CAPZB, ENSG00000279865, ATF6B, RBM34, KLHDC8B, CIMAP3, PRPF40A, IGFL2-AS1, ENSG00000236790, ENSG00000271888, GANC, ENSG00000267658, ANAPC10, AC022509.4, XKR9, TATDN3, LINC00964,
USP27X, ENSG00000257221, DHX34, AC020910.5, ENSG00000253258, MYO1B, COX14, CCDC12, LYL1, SYPL1, ADRM1, TTC33, NDUFC2-KCTD14, DNAJB9, CRIPT, CPSF3, DUSP4, TSLIG3B, ABHD4, SULT2B1, AC087521.3, CDC25B, AFF1, AP005264.4, SCART1,
KCTD20, H4C11, ARNT, MICU1, ZNF595, THAP6, CREB3L4, FOXP4-AS1, TPRG1L, CDKN2AIP, RN7SKP114, ATF7IP, UBE2V2, SCAMP1, SON, HTD2, ENSG00000258457, SLC16A3, NDUFB10, CLUHP3, NOL11, IL6R, U62317.1, AL358473.1, ARFGEF2,
UBR2, EPB42, MCF2L2, AC091133.3, MRPS21, AP001269.4, ENSG00000253819, SUGCT, GGA2, BHLHE40, HDAC8, DIDO1, ENSG00000267422, FAM135A, GTF3C2, OCIAD2, LOC124900430, GABARAPL2, NR2F2, SOS1, EFEMP2, TRIM58, DHX16, BAZ2B, ACYP1,
DAB1, MRPS30, LOC100507250, RPL26P4, SMYD5, SEMA3C, ZNF354A, HSDL1, LARS1, RABGGTA, FNBP1, LOC101928053, ZBTB12, NDUFB1, CEBPZ, MACF1, FPGT, ENSG00000258082, ENSG00000279086, LINC02987, RAB4A-AS1, CALR3, ITGB5, NAGA, MRPS30-DT,
ARPC5, FUNDC2, OTUB2, TIGD4, SWI5, GRHL3, CDC5L, ZNF540, VPS37A, C8orf76, LYN, NAA50, GOT2, NUDT16, FIG4, TICAM2, NEPRO-AS1, ENSG00000267561, MCM6, SPIDR, SMAD6, RPS6KB2, ENSG00000242308, UBE2T, SUMF2,
NPR3, CBX5, DTWD2, TMEM79, ABT1, ENSG00000229666, SYCN, KEAP1, ABCD3, EZR-AS1, RNF114, ZNF776, DIP2B, ERI1, CORO7, RNU6-7, RNA5SP146, ARSD, GNPAT, MRPL35, AL360268.1, PLD3, DAGLB, ENSG00000237499, LRRFIP2,
AUH, ADGRV1, PIGC, TYMS, RRP1B, CDH24, ENSG00000274823, CUL7, ALG2, GDF5, TRAM1, ENSG00000238287, PHF20L1, BBS9, TREML2, BAIAP2, ESYT2, ZC2HC1C, RNA5SP243, CATIP-AS1, ENSG00000204709, PNKP, MTMR2, ENSG00000270084, IPO4,
A1BG-AS1, PTPRH, ZNF16, ZNF511, STAT3, VRK2, RIPK2, DCXR, TRAM2, TMEM237, CPSF7, IKBKE, AC243960.1, LNCMB1, DCTN3, UNC79, SAG, ZNF485, PSMD11, RPIA, MRPL58, ZBTB47, CASP8AP2, TBCB, ZNF845,
AC004832.4, RNF146, RLN3, HCCS-DT, PLEKHF2, AC010198.1, RHBDD1, FRYL, KLHL22, POLR2B, GATM, ENSG00000245552, PSMD14-DT, NAPA, SNX29P2, SLC45A4, NOP14, RAB28, ENSG00000214796, ENSG00000277427, PYGO2, ENSG00000260101, PURA, HEBP2, LOC101927993,
ARHGAP25, ZNF248, RRAGA, KPNA2, INTS4, ENSG00000229766, C1QL4, UGGT1, TMEM67, ENSG00000260927, MTBP, DGAT1, HSPA9, ASAP2, RXRB, RAB5A, GZF1, RNF216P1, ZC3H7B, TMEM129, XYLB, OAZ3, PDE7B-AS1, SNX29, CD207,
CSDE1, TNFRSF10B, CS, HMGN3, SECISBP2, PCDH1, IPO7, LCORL, PLEKHB2, AC013565.3, SUPT5H, E2F8, SSR3, VEZF1, AC137590.2, POLR3GL, NFAT5, ESF1, ENSG00000279713, MORN4, C14orf39, UNC119, KRT8, HDLBP, HYAL2,
GAPVD1, ITPKC, AL391069.3, TPI1P2, WWC2-AS1, INIP, EFCAB14, ZNF444, CAMK2N1, ACD, RPS27L, TBC1D31, IFRD2, CCP110, AC006299.1, MAST1, HMBS, SYNC, CENPE, B4GALT2, ART4, MGST3, POMGNT1, CAMLG, APPBP2,
KLHL28, DCTN4, ZNF653, GSS, HAAO, GATA6-AS1, RBFA, NFKBIZ, USP34-DT, AC103702.1, RNF8, WASHC2FP, ENSG00000213735, KLF16, LANCL1, DCAF12, NF1, DDHD1, MIR4515, KPNA5, RAI14, RABAC1, TSSC4, XRCC2, MAP7-AS1,
PTPN23, ENSG00000139323, ATP6V0D1-DT, CP, NPRL3, ENSG00000282996, FIGNL1, GPD1L, MADCAM1, HM13, RRP15, TSLP, MRNIP, H2BC15, MED28-DT, TMEM127, TRIM11, SAT1-DT, AC015795.1, WDFY1, MICA-AS1, FBXO5, LOC105372738, CCDC150, CDCA8,
ENSG00000197943, USO1, DNM2, PC, TOB1, C11orf24, DBF4B, CTDNEP1, MIR933, THOC2, RGS5, ENSG00000270607, ZNF518B, PSME3, SH2D3A, RNF139, ENSG00000254275, HERC1, CLEC2D, BCR, PLAGL1, MDH2, SENP1, AURKAIP1, PRC1,
YIF1B, SEC31A, CEP104, C7orf25, TSLIG2, ARHGEF10, KRT15, NDUFA12, GLOD4, KCNH2, RTF2, GPATCH3, TMEM191C, TGOLN2, SMG8, ENSG00000268750, ENSG00000279901, TMEM131L, NDUFS6, PXN, LYRM2, TTC7A, AL121985.1, RUFY3, AL360012.1,
AC118553.1, CTSC, CHAF1A, PRKRIP1, KMT5A, PPM1H, RN7SKP175, ENSG00000235586, ACADSB, CLCN6, PRKACB, NFKB1, LCA5, AP005329.3, THUMPD3, RDM1, WHAMM, METTL3, UBE2F-SCLY, ZNF721, PLAU, TIGD7, LINC02983, TDH, CNOT9,
SFXN2, TIMM29, EEPD1, IK, PPP3CC, SRP72, AC010205.1, NDUFV1-DT, NEU3, SLC60A2, HAUS4, PPP1R13L, ENSG00000223782, MRPS31P5, COQ5, ENSG00000203804, REPIN1, WDTC1, TPT1, FOXA1, FTCD, FIBP, KHSRP, PPIA, MIR3153,
ZNF684, PRPF39-DT, FNTA, CCDC192, CHCHD2P1, TRMT1, C9orf85, PTPN21, CANX, CFAP221, NUP43, ZNF260, RNPS1, ARL4A, TRIP6, MCRIP2, CTNND1, PRPF6, RBBP8, PPP2R2A, ENSG00000144785, ENSG00000282836, PXYLP1, CPSF1, IMPA1,
ENSG00000253320, ZEB2-AS1, ARMCX6, ENSG00000226756, ENSG00000257252, KDM6A, SEC23IP, AC087280.2, QSER1, HNRNPR, AL645608.8, NIPSNAP1, RNU6-1160P, NPY1R, ENSG00000267952, PCOLCE, BZW1, AC009093.4, ARHGEF15, STAR, ENSG00000231188, ILF3-DT, SMC3, ENSG00000224086, UBAP2,
SPPL2A, SPATA24, PMM1, LILRA1, FUT4, PDF, SEC61A2, POLR2C, ENSG00000255254, RABEP2, C3orf80, LMNB1-DT, KRTCAP2, ZW10, SLC12A8, AARSD1, CHCHD2, NFKB2, DPF2, NUTM1, LOC124904669, PHF5A, POMGNT2, ATP5MC2, FO704657.1,
SPACA5, SNRNP35, C10orf88, FNDC3B, UBE2L3, AHSA2P, RAB11A, ZNF451, LOC101928525, AL355075.3, BCAT1, RPL11, AP001267.4, VPS26C, AC020922.4, CCDC34, GCA, TMSB4XP4, MIR1205, VCL, AKIRIN2, AC008443.3, UBTF, ANKIB1, ZNF644,
STT3A-AS1, EXO5, STAG3L5P, ENSG00000283142, GOPC, INPP5B, DYNC1LI1, YARS1, PAQR3, SNAPIN, PRELID2, KCMF1, TARS1, PIBF1, MICU2, ENSG00000242073, HEMK2, LINC01134, NDEL1, ENSG00000260729, PRPF31, TLR10, COX8A, SEMA4F, ZNF398,
CHD1, SF3B5, AC012313.9, UBE2I-AS1, MRPS18C, PPP1R15A, ZNF646, MTRES1, RNF220, MFSD8, NCOA6, NFE2L2, LEPROT, TRAJ23, ABCD2, VPS13A, NRF1, FRG1CP, GOSR1, RPS27P30, LMNB2, TSR1, CPOX, ZNF473, AP5M1,
N4BP2, MIR6737, ENSG00000275515, ENTPD5, DPH5, ENSG00000197536, PDCD5, KANTR, AC010327.5, SLC25A32, ALMS1, PAQR8, LINC01572, ENSG00000236712, LLGL2, MIR3939, PMS2P3, GVQW3, BPTF, RNA5SP44, ZNF207, METTL16, ENSG00000264066, DHX35, ENSG00000272617,
ENSG00000282024, PAQR4, HNRNPH3, PRECSIT, ENSG00000227775, ENSG00000206417, PANK2, PAPOLA, PSMD3, SCD, TYW2, PAIP1, FNTB, ENSG00000226314, PER1, CUL4B, UVSSA, NRG4, USP7-AS1, HMGXB3, USP35, VPS41, ATP5PF, ENSG00000228323, TAB1,
ZNF582, ECPAS, CGRRF1, AC016738.1, ENSG00000269038, TAF3, MCM7, CARNMT1, PAPSS2, ENSG00000259595, CKAP5, EXTL2, ENSG00000254363, BOP1, TRNAU1AP, RAB32, C17orf100, DRC10, ZSCAN29, ENSG00000224647, FAM117B, LINC01635, TEPSIN, ENSG00000249085, NT5DC1,
TAB2, FAM53B, BNIP3, SF3B1, MISO1, RCN2, MZT2A, FBXO9, IL18RAP, IFI35, MDM2, SSBP3, PDLIM1, BRIP1, WRAP73, HCG9, CEP295, RPL18, BAG4, SESN1, ZNF235, RPL23AP79, PLOD1, ENSG00000270136, AC004241.4,
LEMD2, SNRNP27, REL-DT, GCDH, ENSG00000283263, LINC00662, DNA2, CD63-AS1, CHD1L, STARD6, RAB27A, RNF34, CDPF1, SLC66A3, TRMT2A, GFM1, ADNP, WEE2-AS1, AFG2B, DYNC1I1, ACKR1, EFNA4-EFNA3, CCDC88B, LINC02882, MYH9-DT,
AC090589.2, ADAMTS10, PCBP2, MEF2C, LAMB1, ZNF620, OXLD1, USP8, ZNF571, LUC7L, UBAP2L, GTF3C6, ENSG00000258017, RN7SL473P, MMAB, NUDT9, RFXAP, RNU6-1237P, SERPINB1, CXXC5, RRAGC, NCSTN, ARHGAP12, ENSG00000255513, CXorf38,
LAMTOR1, ZNF26, RDM1P5, ARIH2, PPIG, DNAH14, DTWD1, SIN3A, PTPA, EOLA1, USP27X-DT, SCAMP1-AS1, ZNF600, DDX39B-AS1, RHPN2, ENSG00000269921, SLC36A4, FHIT, MPC2, SLC6A6, ASB15-AS1, ARHGAP9, NUB1, PTER, MIR4674,
POLD3, AL161421.1, RNF14, ARHGAP28, PAIP2, ENSG00000231513, ADGB, SENP2, HAX1, TTC5, RASGRP4, HYCC1, SGTA, AC100830.2, ENSG00000261303, LRP12, ENSG00000267385, ID2, MCM10, TMPOP2, PJVK, PDHA1, NCR3LG1, TDP2, WDR46,
BORCS7, USP32, TXNDC9, ENSG00000255121, ENSG00000260430, PTP4A1, TTLL12, RUMY2, SBF2-AS1, GIHCG, JRKL, HMG20B, H4C2, ENSG00000271938, PLEKHA8P1, DNAAF3-AS1, SLC39A1, LOC124909376, DDX52, CCAR1, ZNF18, BAZ2A, DMTN, XXYLT1, DPH6,
MUC12-AS1, SAXO5, RPS19, ATF2, MAP3K14, GPX5, EXOSC1, CFAP36, CPEB2, PIDD1, RBKS, STYXL1, CTU1, AF129075.2, NUMA1, VHL, NKRF, MMS19, BICRAL, ARHGEF18, RUFY2, MTIF3, ACTR3, SNX14, CORO2A,
GAL3ST4, DNAAF5, CUTC, LOC124901990, MS4A3, IPO9, BCL7C, RPL27P4, FAN1, TMEM179B, ZFP62, KEL, KMT2E, TUBB4B, ZNF252P-AS1, NAP1L5, CHMP3, ZZZ3, TRADD, MLXIPL, METTL9, ENSG00000280987, ENSG00000260156, SIRT7, ATP6AP2,
ZNF548, CLVS1, DNASE1, CRYBB1, ISG20, PIGF, MPZL1, ENSG00000169093, LONP1, LARP1, ENSG00000250061, IKZF4, ENSG00000233529, SPATA2L, TPD52L1, DAP, PSMA5, RAB21, AC023347.1, ZCCHC2, MORC2, MAU2, TXNL4A, HLA-E, ENSG00000174840,
COG5, ASH1L, C1orf74, LOC101927845, RGSL1, CNIH2, ZNF521, SAFB, ENSG00000261886, DTX4, CD82, SFN, TMT1B, C1orf35, UIMC1, RMRP, ENSG00000229068, TMEM161B-DT, RN7SL30P, MYL12A, ENSG00000200895, ABCA17P, ELAVL1, TXNDC15, ENSG00000232624
